# PD083264

Organism: Homo sapiens
Source: Probes & Drugs

Targets (4):
- AURKA (aurora kinase A): cellular pActivity 6.54
- FLT1 (fms related receptor tyrosine kinase 1): cellular pActivity 6.51
- FLT3 (fms related receptor tyrosine kinase 3): cellular pActivity 8.22
- KDR (kinase insert domain receptor): cellular pActivity 6.54
